Gene set: MP_IMPAIRED_MUSCLE_RELAXATION
Species: Mus musculus
Database: MSigDB 2026.2.Mm, Mammalian Phenotype Ontology
Description: reduced or absent ability of muscle to lengthen following contractions
Exact source: MP:0003157

Members (29):
- Apoe (apolipoprotein E)
- Ar (androgen receptor)
- Atp2a1 (ATPase, Ca++ transporting, cardiac muscle, fast twitch 1)
- Casq1 (calsequestrin 1)
- Cfh (complement component factor h)
- Clcn1 (chloride channel, voltage-sensitive 1)
- Col19a1 (collagen, type XIX, alpha 1)
- Dmd (dystrophin, muscular dystrophy)
- Gpld1 (glycosylphosphatidylinositol specific phospholipase D1)
- Hrc (histidine rich calcium binding protein)
- Irag1 (inositol 1,4,5-triphosphate receptor associated 1)
- Kbtbd13 (kelch repeat and BTB (POZ) domain containing 13)
- Limch1 (LIM and calponin homology domains 1)
- Mbnl2 (muscleblind like splicing factor 2)
- Micu2 (mitochondrial calcium uptake 2)
- Mybpc2 (myosin binding protein C, fast-type)
- Mybpc3 (myosin binding protein C, cardiac)
- Nebl (nebulette)
- Npr2 (natriuretic peptide receptor 2)
- Orai1 (ORAI calcium release-activated calcium modulator 1)
- Pkn1 (protein kinase N1)
- Prkg1 (protein kinase, cGMP-dependent, type I)
- Ryr1 (ryanodine receptor 1, skeletal muscle)
- Scn4a (sodium channel, voltage-gated, type IV, alpha)
- Scn8a (sodium channel, voltage-gated, type VIII, alpha)
- Stim1 (stromal interaction molecule 1)
- Strit1 (small transmembrane regulator of ion transport 1)
- Tardbp (TAR DNA binding protein)
- Tnnc1 (troponin C, cardiac/slow skeletal)
